microRNA set: Ddx3x
Species: Mus musculus
Database: miEAA, NPInter mature

microRNAs (76):
- mmu-miR-105
- mmu-miR-106a-5p
- mmu-miR-106b-3p
- mmu-miR-124-3p
- mmu-miR-126a-5p
- mmu-miR-129-2-3p
- mmu-miR-135a-5p
- mmu-miR-135b-5p
- mmu-miR-137-3p
- mmu-miR-141-3p
- mmu-miR-17-3p
- mmu-miR-181a-5p
- mmu-miR-181b-5p
- mmu-miR-181c-5p
- mmu-miR-181d-5p
- mmu-miR-182-5p
- mmu-miR-183-5p
- mmu-miR-1839-3p
- mmu-miR-1895
- mmu-miR-191-3p
- mmu-miR-192-5p
- mmu-miR-1958
- mmu-miR-1971
- mmu-miR-1981-5p
- mmu-miR-199a-3p
- mmu-miR-199b-3p
- mmu-miR-202-3p
- mmu-miR-20a-3p
- mmu-miR-20b-3p
- mmu-miR-215-5p
- mmu-miR-25-3p
- mmu-miR-26a-5p
- mmu-miR-26b-3p
- mmu-miR-290a-3p
- mmu-miR-291a-3p
- mmu-miR-291b-3p
- mmu-miR-292a-3p
- mmu-miR-294-3p
- mmu-miR-295-3p
- mmu-miR-302a-3p
- mmu-miR-302b-3p
- mmu-miR-302d-3p
- mmu-miR-32-5p
- mmu-miR-320-3p
- mmu-miR-323-3p
- mmu-miR-342-3p
- mmu-miR-34a-5p
- mmu-miR-34b-3p
- mmu-miR-34c-3p
- mmu-miR-363-3p
- mmu-miR-367-3p
- mmu-miR-374b-3p
- mmu-miR-377-3p
- mmu-miR-410-3p
- mmu-miR-421-3p
- mmu-miR-433-3p
- mmu-miR-449a-5p
- mmu-miR-449b
- mmu-miR-467a-3p
- mmu-miR-467b-3p
- mmu-miR-467c-5p
- mmu-miR-467d-3p
- mmu-miR-468-3p
- mmu-miR-499-5p
- mmu-miR-509-3p
- mmu-miR-532-3p
- mmu-miR-542-3p
- mmu-miR-543-3p
- mmu-miR-694
- mmu-miR-742-3p
- mmu-miR-9-3p
- mmu-miR-92a-3p
- mmu-miR-92b-3p
- mmu-miR-93-3p
- mmu-miR-96-5p
- mmu-miR-99b-3p
